Transcription factor: RAX (retina and anterior neural fold homeobox)
Species: Homo sapiens
Database: ChEA3 tissue library, urinary
Content: genes co-expressed with the factor in samples of this tissue

Co-expressed genes (300):
SLC10A4, LHX2, HMX3, CFC1, RP11-364B14.3, NCAPD2, MPP2, PCDH19, DLX4, BARHL2, NCAPH, FOXM1, ENO1, DMRTA2, TRIP13, GATA6, SV2A, SNRNP200, CENPU, NT5C3B, PRC1, PTF1A, EEF2, EPOP, EFTUD2,
CDKN2C, TENM3, BUB1, GBX1, REEP2, VSX2, NKX2-8, TUBG1, HAND1, TUBB, BLMH, RPA1, ENTREP3, TBXT, CCT7, SPINK2, CHAF1A, FBL, FANCI, MYBL2, KPNB1, LBX1, DPYSL5, XRCC6, SLFN11,
CDC6, UBE2S, RIMKLA, EIF4A3, GOLGA8CP, CKB, KCNC1, SUPT16H, BHLHE23, RP11-486O13.5, INTS14, SLIT2, COPS3, RPS2P46, XTBD1, SYNGR4, SMC1A, ELOVL2, TOP3A, SYT3, RASL10B, BIRC5, SNRPB, PRDM13, VGLL2,
NEUROG2, RFC2, LMNB1, RAD54L, NCAN, FSD1, ICMT, ELOVL4, KIFBP, SAE1, GTSE1, CCT3, BTN1A1, MKX, MCM10, RADX, HMGB2, PITX3, GATA4, MYOD1, RANGAP1, UBA2, ERCC2, PPM1E, DHFR,
CCDC140, RP11-452G18.2, TUBB8B, ZKSCAN8P2, ERAL1, ABCF1, ESX1, MTHFD1, KIF11, CDC23, NCAPD3, SPEM1, TOP2A, IGKV1OR1-1, PSMD3, COCH, DPF1, TYMS, KHSRP, RP11-927P21.9, RDM1, RNF40, HTR6, LINC02693, GEMIN4,
FEN1, GRK6, CENPQ, ODAD2, TARS2, MMD2, RHOXF1P1, JPH3, ESPL1, RNASEH2A, VPS33A, SRP68, SSRP1, HOXC13, ZWINT, DNMT1, SUZ12, AGBL5, TPI1, ALYREF, KIF4A, PPP5C, EID2, SCML2, PDXP,
SLC9A3P3, HIRIP3, KIFC1, HMGN2P4, GLO1, KPNA2, DNAAF5, PARP1, CDC25C, GNL2, TIGD3, TTC41P, C22orf46P, HNRNPAB, CDC25A, PPM1G, C1QBP, FZD9, IGF2BP1, FTLP12, MRPL12, WBP11, RHNO1, TIMELESS, PBK,
NKX3-2, MCMBP, PCGF6, C16orf96, CAND2, FAF1, CDCA8, UNG, YBX1, MASTL, RPS2, MED1, AHRR, IGFBPL1, SNRPA1, PRMT5, FBXO5, SIX1, TIPIN, MCM6, BYSL, TXNDC2, BHLHA15, HELT, CCT5,
SF3A3, CNNM3, THAP10, DCLRE1B, USP39, SH2D7, HROB, U82695.5, RRM1, HMGN2, MIF, AKAP3, TMEM74, RP11-566K19.5, BASP1, SKA2, NKX2-5, CDK16, RBBP7, CTB-50L17.10, GAREM2, KIF2C, TOMM40, DIRAS1, YWHAE,
NUP153, EIF5A, CDC27, ILF2, CLSPN, LMNB2, CDCA5, UBQLN4, NABP2, MCM3, TAF5, BRSK2, FOXK2, PAX3, RAD51AP1, PSMC3IP, CDX2, GINS3, RAN, PKN3, MCM2, POLR3A, SP9, GOLGA8T, UHRF1,
AC243734.1, PRPF8, ZNF689, TTK, NDC1, UTP18, PIP5K1A, DHX40P1, RBM42, ACLY, GMNN, UBE2M, HPRT1, RAC3, RPL8, PM20D2, PNMA2, TLX3, LLGL1, PIGW, FOXG1, NOC2L, PGAM1, NCAPG2, KLHDC3,
ABT1, MAD2L2, TMEM106C, ASF1B, CKAP2, TCOF1, PLK1, TACC3, RPL23AP42, CDT1, CIB2, RUVBL2, NUP62, WNT10B, TRIM64DP, DNAJC18, DARS2, COPS7B, TCP1, ZFRP1, SMOC1, CTD-2012J19.2, FAXC, PA2G4, WRAP73
